# GO0045776 negative regulation of blood pressure

Organism: Mus musculus
Source: miEAA, miRWalk GO mature

microRNAs (17):
- mmu-let-7b-5p
- mmu-let-7d-5p
- mmu-miR-124-3p
- mmu-miR-125b-5p
- mmu-miR-15a-5p
- mmu-miR-181b-5p
- mmu-miR-19b-3p
- mmu-miR-297a-5p
- mmu-mir-29a
- mmu-miR-301b-3p
- mmu-miR-30e-5p
- mmu-miR-324-3p
- mmu-miR-340-5p
- mmu-miR-34b-5p
- mmu-miR-425-5p
- mmu-miR-7b-5p
- mmu-miR-9-5p
